Organism: Mus musculus
Source: MSigDB 2026.2.Mm, Mammalian Phenotype Ontology

Members (25):
- Plce1 (phospholipase C, epsilon 1)
- Gata4 (GATA binding protein 4)
- Mus81 (MUS81 structure-specific endonuclease subunit)
- Tnf (tumor necrosis factor)
- Kcnj8 (potassium inwardly-rectifying channel, subfamily J, member 8)
- Cplane1 (ciliogenesis and planar polarity effector 1)
- Cited2 (Cbp/p300-interacting transactivator, with Glu/Asp-rich carboxy-terminal domain, 2)
- Idua (iduronidase, alpha-L)
- Abcc9 (ATP-binding cassette, sub-family C member 9)
- Hey2 (hairy/enhancer-of-split related with YRPW motif 2)
- Gja1 (gap junction protein, alpha 1)
- Epha3 (Eph receptor A3)
- Egfr (epidermal growth factor receptor)
- Fbn1 (fibrillin 1)
- Erbb3 (erb-b2 receptor tyrosine kinase 3)
- Adamts19 (ADAM metallopeptidase with thrombospondin type 1 motif 19)
- Galnt1 (polypeptide N-acetylgalactosaminyltransferase 1)
- Arsb (arylsulfatase B)
- Nfatc1 (nuclear factor of activated T cells, cytoplasmic, calcineurin dependent 1)
- Klf3 (Kruppel-like transcription factor 3 (basic))
- Fgfrl1 (fibroblast growth factor receptor-like 1)
- Lox (lysyl oxidase)
- Ctsl (cathepsin L)
- Pcnt (pericentrin (kendrin))
- Sema3c (sema domain, immunoglobulin domain (Ig), short basic domain, secreted, (semaphorin) 3C)

Set: MP_CARDIAC_VALVE_REGURGITATION
the backward reflux of blood through a cardiac valve, due to insufficiency caused by disease, aging or congenital malformation
Exact source: MP:0009384
